# protein homodimerization activity

Organism: Dictyostelium discoideum
Source: Gene Ontology annotations
Aspect: molecular function
Evidence codes: IEA electronic annotation; ISS sequence or structural similarity

Binding to an identical protein to form a homodimer.

Genes annotated directly (2):
- DDB_G0289993 (acyl-CoA oxidase): enables, ISS
- grpE (molecular chaperone): enables, IEA

Identifier: GO:0042803
Parent terms: is a identical protein binding; is a protein dimerization activity
